GO term: B cell differentiation
Species: Macaca mulatta
Database: Gene Ontology annotations
Description: The process in which a precursor cell type acquires the specialized features of a B cell. A B cell is a lymphocyte of B lineage with the phenotype CD19-positive and capable of B cell mediated immunity.
Identifier: GO:0030183
Synonyms: B lymphocyte differentiation; B-cell differentiation; B-lymphocyte differentiation
Parent terms: is a lymphocyte differentiation; is a B cell activation
Child terms with annotated genes: immature B cell differentiation (11); mature B cell differentiation (18); B cell selection (1)
Aspect: biological process
Evidence codes: IBA biological aspect of ancestor; IEA electronic annotation

Genes annotated directly (1):
- CD79A (CD79a molecule): involved in, IBA; IEA

Genes annotated directly: involved in, IEA (23):
EZH2, DCAF1, CDH17, ZBTB7A, RAG1, MS4A1, FLT3LG, RABL3, SMC2, CEBPG, ADGRG3, PLCG2, IKZF3, TNFSF13B, SLC39A7, YY1, TOP2B, SMC4, DNAJB9, NHEJ1, ADAM17, GPS2, CR2

Genes annotated directly: involved in, IBA (4):
- CD79B (CD79b molecule)
- FLT3 (fms related receptor tyrosine kinase 3)
- KIT (KIT proto-oncogene, receptor tyrosine kinase)
- TPD52 (tumor protein D52)

Further genes annotated to more specific terms (25):
- DOCK10 (dedicator of cytokinesis 10)
- FNIP1 (folliculin interacting protein 1)
- POU2AF1 (POU class 2 homeobox associating factor 1)
- ATM (ATM serine/threonine kinase)
- ATP11C (ATPase phospholipid transporting 11C)
- TAOK3 (TAO kinase 3)
- ADAM10 (ADAM metallopeptidase domain 10)
- IL21 (interleukin 21)
- ST3GAL1 (ST3 beta-galactoside alpha-2,3-sialyltransferase 1)
- DLL1 (delta like canonical Notch ligand 1)
- IRF8 (interferon regulatory factor 8)
- PTK2B (protein tyrosine kinase 2 beta)
- LOC719262
- NXPE3 (neurexophilin and PC-esterase domain family member 3)
- SPI1 (Spi-1 proto-oncogene)
- TRAF3IP2 (TRAF3 interacting protein 2)
- LRRC8A (leucine rich repeat containing 8 VRAC subunit A)
- IRF2BP2 (interferon regulatory factor 2 binding protein 2)
- GPR183 (G protein-coupled receptor 183)
- NOTCH2 (notch receptor 2)
- MFNG (MFNG O-fucosylpeptide 3-beta-N-acetylglucosaminyltransferase)
- LFNG (LFNG O-fucosylpeptide 3-beta-N-acetylglucosaminyltransferase)
- PHF14 (PHD finger protein 14)
- RAG2 (recombination activating 2)
- IL40 (interleukin 40)
